Therapeutic Target Database, successful target

Drugs by highest clinical status
Approved: Cromoglicate (inhibitor); Amlexanox (inhibitor)
Phase 2: NVP-AUY922 (inhibitor); BIIB-021 (inhibitor); KW-2478 (modulator); VER 50589 (inhibitor); Tanespimycin (inhibitor); Efungumab
Phase 1/2: SNX-5422 (inhibitor)
Phase 1: PU3 (inhibitor); Debio 0932 (inhibitor); Alvespimycin hydrochloride (inhibitor); AT13387 (inhibitor); BIIB 028 (inhibitor); RTA-901 (modulator); PU-AD (inhibitor)
Discontinued in Phase 3: HBP-347 (modulator)
Discontinued in Phase 2: Geldanamycin (inhibitor)
Discontinued in Phase 1: IPI-493 (inhibitor)
Preclinical: CCT-018159 (inhibitor); KOS-2484 (inhibitor)
Terminated: EC-154 (inhibitor)
Investigative: 8-BENZO[1,3]DIOXOL-,5-YLMETHYL-9-BUTYL-9H- (inhibitor); 9-Butyl-8-(3-Methoxybenzyl)-9h-Purin-6-Amine (inhibitor); KOSN1559 (inhibitor); ZEARALANONE (inhibitor); 17-desmethoxy-17-aminogeldanamycin (inhibitor); 9-Butyl-8-(4-Methoxybenzyl)-9h-Purin-6-Amine (inhibitor); GNF-PF-67 (inhibitor); 4-(2-methoxyethoxy)-6-methylpyrimidin-2-amine (inhibitor); 6-(3-BROMO-2-NAPHTHYL)-1,3,5-TRIAZINE-2,4-DIAMINE (inhibitor); PU24S (inhibitor); Macbecin (inhibitor); SNX-2112 (inhibitor); 2-(1H-pyrrol-1-ylcarbonyl)benzene-1,3,5-triol (inhibitor); RHEIN (inhibitor); VER-49009 (inhibitor); Radicicol (inhibitor); Geldanamycin-estradiol hybrid (inhibitor); 2-Methyl-2,4-Pentanediol (inhibitor)

Function: Undergoes a functional cycle that is linked to its ATPase activity which is essential for its chaperone activity. This cycle probably induces conformational changes in the client proteins, thereby causing their activation. Interacts dynamically with various co-chaperones that modulate its substrate recognition, ATPase cycle and chaperone function. Engages with a range of client protein classes via its interaction with various co-chaperone proteins or complexes, that act as adapters, simultaneously able to interact with the specific client and the central chaperone itself. Recruitment of ATP and co-chaperone followed by client protein forms a functional chaperone. After the completion of the chaperoning process, properly folded client protein and co-chaperone leave HSP90 in an ADP-bound partially open conformation and finally, ADP is released from HSP90 which acquires an open conformation for the next cycle. Apart from its chaperone activity, it also plays a role in the regulation of the transcription machinery. HSP90 and its co-chaperones modulate transcription at least at three different levels. In the first place, they alter the steady-state levels of certain transcription factors in response to various physiological cues(). Second, they modulate the activity of certain epigenetic modifiers, such as histone deacetylases or DNA methyl transferases, and thereby respond to the change in the environment. Third, they participate in the eviction of histones from the promoter region of certain genes and thereby turn on gene expression. Binds bacterial lipopolysaccharide (LPS) and mediates LPS-induced inflammatory response, including TNF secretion by monocytes. Antagonizes STUB1-mediated inhibition of TGF-beta signaling via inhibition of STUB1-mediated SMAD3 ubiquitination and degradation. Molecular chaperone that promotes the maturation, structural maintenance and proper regulation of specific target proteins involved for instance in cell cycle control and signal transduction.
Class: Heat shock protein
Synonyms: Renal carcinoma antigen NY-REN-38; Lipopolysaccharide-associated protein 2; LPS-associated protein 2; LAP-2; Heat shock protein HSP 90-alpha; Heat shock 86 kDa; HSPCA; HSPC1; HSP90A; HSP86; HSP 86
Gene: HSP90AA1
Target: Heat shock protein 90 alpha (HSP90A)
